# Golgi vesicle budding

Organism: Homo sapiens
Source: miEAA, miRPathDB GO Biological process mature

microRNAs (3):
hsa-miR-214-3p hsa-miR-152-3p hsa-miR-376c-3p
